Normetadrenaline
Homo sapiens, DSigDB

Evidence: PubChem bioassay activity

Targets (1):
- GLS (glutaminase): Potency 2.2387 uM
